Relations of Homo sapiens RIT2 in curated interaction databases, through Pathway Commons

RIT2 interacts with AFDN (HPRD) [PMID 10545207]; APP (BioGRID) [PMID 21832049]; ARHGAP24 (BioGRID) [PMID 36168627]; ATF2 (BIND) [PMID 15546613]; CALM1 (BioGRID/HPRD) [PMID 8824319]; CALM2 (BioGRID/HPRD) [PMID 8824319]; CALM3 (BioGRID/HPRD) [PMID 8824319]; CHMP4C (BioGRID) [PMID 31586073]; DTNA (BioGRID) [PMID 20111909]; E2F1 (BIND) [PMID 11799066, 11799067]; E2F4 (BIND) [PMID 11799066, 11799067, 15525513]; GRB2 (IntAct) [PMID 17474147]; HRAS (HPRD) [PMID 10545207]; JUN (BIND) [PMID 15546613]; LZTR1 (IntAct/BioGRID) [PMID 26186194, 28514442, 33961781]; MYC (BIND) [PMID 15856024]; PLXNB3 (HPRD) [PMID 16122393]; POLR2A (BIND) [PMID 15899964]; POU4F1 (BioGRID/HPRD) [PMID 12934100]; RAB5A (BioGRID) [PMID 11703925]; RALGDS (HPRD) [PMID 10545207]; RB1 (BIND) [PMID 12391156]; RBL2 (BIND) [PMID 15525513]; RGL1 (HPRD) [PMID 10545207]; RGL3 (IntAct/BioGRID) [PMID 32296183].
RIT2 interacts with RIT1 (IntAct/BioGRID) [PMID 28514442, 33961781]; RLF (BioGRID/HPRD) [PMID 10545207]; SLC6A3 (IntAct) [PMID 21957239]; SOS1 (BioGRID/HPRD) [PMID 12099688]; SRPK2 (IntAct/BioGRID) [PMID 23602568]; TAF1 (BIND) [PMID 15899964, 15988478]; VCL (BIND) [PMID 15163412]; VPS37C (BioGRID) [PMID 33961781]; ZBTB17 (BIND) [PMID 15856024].